Organism: Homo sapiens
Source: Harmonizome dataset JASPAR Predicted Transcription Factor Targets
Set type: transcription factor
Association: target gene-transcription factor associations predicted using known transcription factor binding site motifs
Measurement: association by computational motif search

Genes (1196):
EFNA4, GDF2, RGS1, WNT2, LYRM2, ZNF442, MED12, AGT, TRPV3, BDH2, ATF4, IRS4, DNAJC5, CCKBR, LYZL4, ACACB, AFG3L2, MBD3, TCN2, SPATA18, MMGT1, TTC16, GALNT15, OLIG1, ANKRD36,
MIR324, MAPRE3, USP35, CES1, LY6G6F, CIDEA, OR6N2, EPHA8, ENDOU, CXCL17, OR1Q1, IP6K2, ELOVL3, IRF9, PIK3R4, HCRTR1, TTC27, BHLHE23, STMND1, DNAJB2, UNC5C, TMEM11, DSG2, ATP12A, PRXL2B,
PIERCE1, RAMP3, EIF2A, FJX1, SMARCD2, PLB1, ATP5PD, ZYG11A, SPATA31G1, UTS2, BRSK2, RASGRP1, SPMIP9, C1orf116, TRIT1, HMMR, BAP1, ANP32B, SORCS2, ST14, RAB4B, CD3D, MIR676, RAB5B, MFNG,
DENND3, EML1, ARID4B, NWD2, ALOX15B, FAM47E, A4GNT, STARD3, ZWILCH, ZNF414, GABRG1, DYNLT2, EPPIN, POFUT4, HTRA3, NDUFA1, LRRC72, LYPLA1, TIGD5, UBQLN2, SVBP, MC1R, STK11IP, OR2K2, C2CD5,
GSG1L, FAM149B1, PRDM4, OR6P1, NOL4L, ACAN, HNRNPUL2, RIPK2, IL1R1, ZDHHC13, SPTLC1, RPS7, ATP6V0A2, FXYD1, EIF6, CCL2, ZDBF2, NSD1, NCBP3, NAA38, FBP2, PRKD1, A4GALT, KIF19, PLA2G5,
RAD21, DOCK8, TXNDC11, RUFY1, SORD, FEZ2, PTPRN, UBR2, PGAM2, NRN1L, ACE2, PKP4, ABCC4, MKLN1, MIR423, PIK3CD, SVIL, SAMSN1, MCOLN2, KNTC1, PAX3, TTC21B, ZFYVE28, KCNH5, CDK18,
PPP2R2A, LIFR, VMP1, IGFBP2, TRMT11, OR5J2, MICAL2, PHF20L1, ANKRD55, CEL, ASB11, PFKM, SLC35A2, CRYGB, PRKACB, PLAC1, RNF169, APTX, EIF5A, KRT20, TSPAN1, MACF1, AMER1, BAG5, KRTAP12-1,
PDCD6IP, ZNF2, BUD31, RNF34, SSR1, RNASE10, CCDC88C, GUK1, CYRIB, SNORD15B, MCF2L, ITIH2, GIMAP1, C10orf53, XPOT, SHISA7, GSTO2, CCL3, GRIA4, RSPO3, PCGF6, UBXN1, GJB6, CAB39, PRSS54,
KCNK3, OR6B2, TMEM132A, FAM25C, KRTAP10-4, TBC1D24, KPTN, DNAH2, RRS1, RGS5, CASTOR2, BPHL, MBOAT4, GXYLT1, CLTA, MYL7, SNCA, KLC1, PSD3, OXSM, KRTAP4-4, ABRA, OR8J3, NR1H4, IQSEC2,
LUZP2, NEK5, NME2, MAZ, RMND1, ST6GALNAC4, ODF2L, CCL28, LMNB2, TCEANC2, RNF19B, SPINK13, WNT1, BDNF, CITED2, PCYOX1, OR10H1, SIX6, DUS1L, CALB1, C1orf105, RAP2A, KRTAP4-9, TMC6, PDCL3,
PIGQ, CDKL1, PYY, SEC22A, PAK3, ZNF704, DDX39B, ZNF208, SPICE1, ZC4H2, P2RX7, CDH3, NUP214, PACSIN2, LY6E, SNORD2, ACTN1, PCSK1, DLX6-AS1, STXBP2, PCP2, CCDC60, CRISPLD2, ABHD1, CATSPER4,
ELP6, CENPW, RAB31, DCAKD, SNORD1A, WNT7B, WDR5, ANK2, NCOA2, TRIM45, AMTN, SNORD33, ZNF700, KCNB1, FZD7, KCNJ6, DHRS7, SMARCC2, KIR3DL2, HUNK, FNDC3B, THEMIS, MRGPRX3, CDK10, PRB1,
MAP3K1, FBXL12, CHRNA6, MMEL1, KCNQ3, ZCCHC2, ACAP3, TBC1D12, MYL9, BCAT1, SCRN3, CCDC38, CLEC4E, PRRG1, SPMIP8, TBCEL, ACER1, RBM25, MCM9, RPSA, LACTB2, UTY, LRP2BP, LIPT2, MRPL38,
PHF21A, NUP62CL, MORC3, SH2D1B, KLHL25, NGEF, MLKL, TET2, DCST1, PHETA1, SLC2A4, CTPS1, ABHD6, ANKRD13D, SLX4IP, DISP2, HLA-DMB, LSM2, PRSS48, CR1L, AKR1C3, FLT3LG, DBF4, SLC45A1, STK32A,
CCPG1, CACNB4, CCDC137, SEC24D, SSH3, TNFSF12, FAM120A, INPPL1, SGMS1, COL4A6, CSF3R, MKKS, PPP1R42, TLL2, EVL, FUCA2, CCR6, PPP1R9A, H4C16, KRIT1, ADAMTSL2, NPW, LRGUK, ZC3H11D, POM121L2,
WNT2B, CD52, SYNGR3, EPOR, RIPK4, KCNIP4, IDUA, EMILIN1, CRTC3, TPMT, CYB561D1, TBXT, COG6, ECHDC1, POLG2, C1QC, ONECUT3, PLK1, MAIP1, MIR365B, PRPF38B, MYO7B, FEV, IGLON5, MADD,
TMPPE, LGR6, MROH2B, FAM156A, RNF150, DDX19A, TMEM171, TEX264, OR8D2, MIA3, TRPM3, FOXD1, TRMT61B, NDUFS8, FBXL5, GRID2, PPP1R15B, ZBTB20, SYBU, OR6B1, FUT2BP, STIL, KCTD16, PPARGC1A, DNAJB5,
DHRS9, SPG11, SLC22A12, CHST4, SERPINB6, PCDHB11, TBC1D16, DSP, DDX51, TIFA, FNBP1, CBFB, CLEC5A, CBR3, CRTC2, SPRR2G, DRAXIN, OTUD6B, MIR490, DOCK5, GOSR2, TET1, FBXO31, PSD4, PSMB11,
CRISPLD1, ALDOB, PRRC1, DYNC1I2, KCNH7, FSD1L, KRT36, CCDC180, PLEKHA1, RAB3IP, ZFYVE1, DPYD, COL4A1, AKAP4, FBLN1, RPS6KC1, SEC23B, MVB12B, ATM, YOD1, GJB1, RNF25, TAS2R10, PTPN5, THOP1,
CTSB, MLLT6, IFI16, OR2D2, GABRG3, ICOS, CATSPERG, KRTAP5-4, CPNE1, NNT, CLMN, GDF11, OR13J1, FAM209B, SNRPD2, ST8SIA5, MASTL, TMEM131L, PLIN2, MORF4L2, SYNE2, MLXIPL, OR6C6, UGT1A5, OR5B12,
CAMK1G, H1-8, TLR2, FMO2, CECR2, CLOCK, COL5A1, SLC43A2, GALM, SERPINA3, LAMB3, IL18R1, KRTAP5-3, EVI5, NFIA, TDRP, PTPRN2, RPE, SMYD2, DYNLT5, ZSWIM6, SEC11C, SLC25A13, RBM12, PRPF4,
NECAP2, SEC14L2, PITHD1, STX7, PPARD, TNKS, PRSS16, PACSIN1, MAML1, RPRM, FOXO1, MITD1, MYLK2, FZD1, SAPCD1, SLX4, SLC9C1, GUCA2B, EYA4, SFXN1, NDUFS1, ARHGAP32, DENR, CD96, SKIC8,
TBX3, OR1L6, ARC, TPSG1, ELFN1, RBM12B, OPTC, C18orf32, NUGGC, ZBTB22, NEDD4L, TRAPPC3, SPEG, TMEM208, GTF2H3, CCDC175, METTL17, LAMC2, SGCG, BUD23, TRMT5, CIMIP1, ID4, LXN, UBALD1,
PEA15, DYNLT4, IFNA4, C11orf71, IRX1, TMEM260, IFRD1, MAPK6, IMPG2, ZSCAN22, HCFC1R1, MS4A6A, PHF11, GPD1L, RERE, CD48, DICER1, BARHL1, C14orf180, LY86, VPS25, GAB3, MYOZ1, SMAD9, MIR148A,
OR5A1, ABR, PITX2, FKBP2, C11orf87, PC, H1-1, PPRC1, GPATCH4, TMF1, ZNF462, GJC2, TMEM273, MRGPRG, CLPB, RILPL2, LRCH2, PSMC6, REG1B, SYK, HENMT1, DIO2, RANBP3, DEFB1, PKNOX2,
RNASEH2A, IQGAP3, YTHDC2, SVOP, TRPC5, PRICKLE1, UBE2D3, TMEM41A, RELT, NLN, FBXO42, CYP24A1, TMEM74, GDF5, KLHDC8B, SAMTOR, CNPY3, EGR4, TMC8, CLDND2, TRPC4AP, ACD, UTRN, CABLES2, SELENBP1,
ACBD3, C4A, RGMA, REC114, TUBB2A, PDE4C, FDX1, THBS4, KCTD1, RSL24D1, ADAM1B, SCGB3A2, MRPS11, RDH13, ARMC9, SLCO4C1, MIR330, AMPH, SLC14A2, TRPC3, DDX27, EEF1D, CEP57L1, RABGGTA, NDUFA6,
RWDD4, RHOV, CKM, HDAC7, INPP5A, HECW1, ZFPL1, CLMB, PPOX, SNORA70, RFPL4B, CMTM5, OCA2, CHM, RNASEH1, WIPF2, C11orf58, KLK6, MOCS2, LRRC47, AGBL3, NLK, LIN54, MRFAP1, AKR1A1,
INPP4B, CYP51A1, LSM6, SNORD52, TBPL2, GPC1, PTPRE, ANAPC7, SH3GL1, C1S, AVEN, POLR1HASP, MMP23B, ETNK2, AGPS, PTPRR, NFE2L1, ADCY8, NID2, GNPAT, CSTA, LONRF1, MIR323A, POLR1D, HSF1,
TNFAIP1, NOTCH3, CEACAM1, TREML1, DNASE1L1, DNAJC5G, SLC12A8, MAGEE1, MYLIP, NUDT3, VPS45, ACOT6, LRRC66, ARPC2, FBRSL1, REEP1, BACE2, SST, PRSS35, SYT11, USP51, SLC25A39, VSTM4, LMTK1, MAP4,
MTERF2, ZNF692, LRRC23, D2HGDH, TACC1, VTI1A, PLXND1, PTGES3L, SLX9, CLK1, CDC42BPB, CPT1B, KDM2B, ARHGAP28, IL15, DRD4, LCE1F, CCDC138, BMP8B, XXYLT1, OBP2B, TNFRSF1B, SLC22A25, KCNQ2, CSNK2A2,
SREBF1, GTF2E1, ATCAY, CRABP1, EGF, MCTS1, PCDHA8, OR8D1, ITPKB, CETN3, SHC4, SOD2, AAGAB, RAP2C, VASN, DHTKD1, PPP1R16A, LPP, SNRNP40, GFI1, TMLHE, ICE2, IDH3G, SLC46A3, ARHGEF10,
CCP110, CDH8, NSUN6, PPIP5K2, FAM187A, FMC1, FAM168A, VNN1, DYSF, CLTC, TTLL9, MGRN1, UBE2Q1, SEZ6L, HBE1, PAK1, CTNNBIP1, MEPCE, RUBCNL, C20orf96, CHDH, LINS1, LCK, MAGEB17, ACTBL2,
SYT17, MPP1, STAU2, SLC9A2, PLA2G2E, BTN3A3, PRR18, CLCNKB, IL21R, SFTA2, MAPK13, ZNF175, FBXO40, CENATAC, NFE2L3, GOLT1B, BTG3, DAW1, PSMA4, TMSB10, TRIM15, APBA3, MIR130A, CYTH1, KBTBD3,
SH3PXD2B, MAP3K9, MIR204, SNORD100, MLANA, C16orf78, ADRA2C, PCDH9, ZBTB42, TNFSF8, LPAR5, DMC1, SLF2, SLC38A9, FAM174C, MDK, ALG3, C17orf107, KRTAP9-1, TMEM59L, KLRG1, NUP155, ZNF335, TMEM116, COQ5,
SMYD4, PFKFB1, ADAMTS2, TOP1, PAGR1, PTGER1, ADAMTS20, ZNF613, NMB, CDPF1, RECQL, RHBDL2, PTPRO, DPY19L2, KMO, TAL2, RAB24, SMS, STAB2, CAPZA1, TSSC4, GPR179, CCDC126, CYP2C8, INA,
UGT2A1, FIS1, STPG2, PLBD2, SH3BP2, ZNF878, SLITRK6, MRPL50, JPH3, ART5, ZHX1, RILPL1, SNORD73B, DIS3L, TAF11, ARAP1, RBMS3, PIP5K1B, MRPS30, CD160, DSG3, OR5M8, ZNF830, OPA3, YPEL5,
ACTL6A, MBP, NUP37, SCARA5, KCNA4, CRNN, EPGN, RGL1, MIR224, ACIN1, CAMLG, APOE, APCS, GRK6, MAGI3, ZPR1, TPPP2, HEXIM1, EIF4E2, CRPPA, GPR26, ERICH6, TCHHL1, NFATC2, VANGL1,
CIMAP3, ABCG4, SCP2D1, LGALS2, RGS11, IRGC, ATP2A1, STC2, PSMA7, SPRR4, GAPT, TIPE3, GAL3ST3, CDK5R2, CENPM, SNORA36B, CTNND1, LILRB3, MRPL39, POGZ, GCLM, PLCD3, ESRRA, SCNN1G, DYNC2LI1,
ZZEF1, CFD, MMP2, ASXL3, CDC42BPA, METTL21A, PLP2, MEIOC, C9orf50, HDHD5, FAM133B, WNT7A, RPS6KL1, ARL6IP5, SCUBE3, MRPS25, DBP, ZFP36, ACP3, LIPT1, COL6A6, STAT5B, SOX11, CDC50B, EFCAB10,
BEND3, KCTD5, APCDD1, SSTR5, FOXM1, OR10J1, CALM3, PTBP3, MEGF9, PPIB, CAPNS1, RANBP10, EBF4, MYL2, ZC3H11A, TAAR1, WEE2, HCN2, ANKRD10, NLRP1, TSEN34, TOX2, ORMDL2, SERAC1, ISG20,
USP9Y, GBP5, HAUS5, SSUH2, OR6C68, SULT2A1, P2RY14, GLIS3, NDRG3, PLK2, GRB2, SLC5A12, F13A1, GJB4, DPP6, CNGA4, MRPL11, SORT1, BRK1, ARGLU1, IFT43, IPO13, SLC39A5, PSCA, MYL4,
FXN, ALG12, CNTF, RAPGEF4, ARHGEF5, NDUFAF8, TRIM38, MAPK3, ARMC3, RAB8B, SLC6A13, TBATA, OCLN, NEU2, MYL10, TFDP1, MIA2, ZC3H8, EXD1, TSPAN6, PCDHB16, RPS27, SLC7A13, PLIN3, ZNF831,
CTSW, OTOP3, ATP1B4, KCNN3, RAPGEF5, SPATA45, ARPC3, SEMA6B, YTHDC1, FAM53C, MFAP3, RBFOX2, SLC40A1, SETD4, FBXL7, GP2, GTPBP8, AKAP6, MRPS17, SPHK1, SNORA17A, PSMB6, LSM4, UBE2D1, TEX15,
LGI3, DPYS, RNF114, H2AC7, HINT1, KCTD20, SNX10, MIR106B, GGA3, ACSL6, MSLN, ARHGAP6, GTPBP6, CCNE1, CCNG1, DMKN, ARID2, RAI2, WIPI1, SLCO2A1, ADAM18, GEM, FRMD8, AUH, SMARCA2,
GIN1, METTL9, ACTL7B, COX14, AKAP9, GAL3ST2, PXN, NLRC5, TP53BP1, SGK1, NDUFAF7, ARK2N, TSC22D3, B3GALT1, CFAP96, TMEM182, CYLC2, ANO5, MARCHF9, RPL36, NACC1, CDIN1, CSNK1E, CHRM4, SMG7,
FMO4, NCS1, ALDH5A1, VGLL1, GNG3, MAGEB16, NPBWR1, CD7, ENTREP2, VPS36, PLCL2, HNF4A, ANKRD37, VAMP7, MZT2A, USP14, ACKR1, PPIF, QRICH1, GHITM, POU6F2, PRR13, IDO1, UFM1, TAF5L,
STEAP2, TMEM60, SAT1, ZNF346, SLC26A11, IMP3, ZBTB35, POFUT1, PREPL, ACTC1, PKD1L2, TRIML1, GPR35, MFAP3L, OR6N1, ATXN2L, KRTAP10-7, CSRP3, ABHD4, SLC25A44, ANKRD40

Gene set: PAX2
paired box 2. PAX2 encodes paired box gene 2, one of many human homologues of the Drosophila melanogaster gene prd. The central feature of this transcription factor gene family is the conserved DNA-binding paired box domain. PAX2 is believed to be a target of transcriptional supression by the tumor suppressor gene WT1. Mutations within PAX2 have been shown to result in optic nerve colobomas and renal hypoplasia. Alternative splicing of this gene results in multiple transcript variants. [provided by RefSeq, Dec 2014] (NCBI Entrez Gene Database, 5076)
Link: http://www.ncbi.nlm.nih.gov/gene/5076
